Pathway: Arg N-end rule pathway (eukaryotic)
Species: Homo sapiens
Database: Biocyc, Enrichment Map gene sets
Identifier: PWY-7799

Genes (8):
NAA20, NAA25, METAP1, NTAQ1, METAP2, APEH, ATE1, NTAN1
